activin receptor signaling pathway
Mus musculus, miEAA, miRPathDB GO Biological process mature

microRNAs (2):
mmu-miR-133a-3p, mmu-miR-133b-3p
